Relations of Homo sapiens PON3 in curated interaction databases, through Pathway Commons

PON3 interacts with ASIC4 (BioGRID) [PMID 33961781]; HS2ST1 (BioGRID) [PMID 33961781]; NFYC (IntAct/BioGRID) [PMID 28514442, 33961781]; PON1 (IntAct/BioGRID) [PMID 28514442, 33961781].